Set: intracellular membrane-bounded organelle (part 3 of 3)
Species: Homo sapiens
Database: Harmonizome dataset COMPARTMENTS Curated Protein Localization Evidence Scores
Description: Organized structure of distinctive morphology and function, bounded by a single or double lipid bilayer membrane and occurring within the cell. Includes the nucleus, mitochondria, plastids, vacuoles, and vesicles. Excludes the plasma membrane. (Gene Ontology, GO_0043231)
Set type: cellular component
Association: protein-cellular component associations by integrating evidence from manual literature curation
Measurement: association by literature curation

Genes, continued:
APBA1, MORC2, MORC1, COL28A1, ACBD3, MRPL40, NGF, NEK8, CCDC3, WDHD1, HP, STAB1, STAB2, EVC2, AURKA, SKAP2, PITPNB, HS3ST6, HS3ST5, HS3ST2, HS3ST1, SVIP, ZP3, ZP2, FBXL3,
MANEA, NIPSNAP2, ACE, ACD, TBK1, MAGEA11, NHERF2, NHERF1, CPQ, KRT16, KRT15, KRT13, KRT10, TM9SF2, SPATS2L, NGFR, GRIA3, PLA2G4C, CMTM2, COL11A1, COL11A2, ALDH1L2, FUS, SMYD2, OMD,
SETMAR, CYBB, CYBA, RORB, ZNF471, ZNF470, ROR2, SLTM, KPNA7, KPNA5, KPNA4, KPNA3, KPNA2, KPNA1, FRS2, GOLT1B, CYP19A1, NAV2, BARHL2, CSPG4, TMEM187, TMEM186, ALAD, ALG9, FNIP2,
PDCD7, PDCD5, RIOX2, SEC22C, SEC22A, ITPRID2, TMEM53, ACLY, MGST3, LSS, PISD, KIF4B, WDR75, PDGFRA, ANKRD13C, PCIF1, NDOR1, AGRN, AGR2, GPAM, EIF4ENIF1, TRIM25, TRIM23, F2R, NTSR1,
BAG5, KMO, UTP11, RAP1GAP2, NAP1L2, ABHD5, MAPK10, MAPK11, FZD2, FZD4, FZD5, ASH1L, RPS18P12, PICK1, MRTO4, TARBP1, FUNDC2, ARPC4, TYRO3, AK3, TBCB, TBCA, MME, TULP1, PSMB10,
PAOX, SKP2, SKP1, SEC11A, SEC11C, PCYT1A, RGN, CARD8, ABCA12, BMP2K, CIMAP3, TIMP3, DDX6, HLA-C, SLC7A5, HLA-E, SLC9B2, IPO4, NRBP1, NME2P1, FADS2, CMPK2, NR2E1, NR2E3, JPH2,
JPH3, JPH1, JPH4, TYK2, CEP70, TSN, SMG5, FITM2, CGGBP1, PXT1, PAFAH1B2, SFN, MT1M, MT1H, MT1A, MT1B, BLVRB, GXYLT1, F13A1, NOP56, IRF2BP1, SHMT1, USP37, JUP, REV1,
WARS1, RHBDF2, NPAS3, HS3ST3B1, CIMIP2A, SNRNP48, PURB, ANXA8L1, TIMM10B, NFAT5, UBB, UBC, NBR1, MED31, FGF18, DAZAP1, FLG2, APRT, LACTB, PUM2, COL22A1, CIAO2A, NOS1, RPP14, TESK2,
CEP170, CHAT, COL5A2, COL5A3, COL5A1, UQCR10, ASAH2, CYP2W1, DHODH, EPN3, EPN2, MIS18A, ZBED1, CD8B, GALNT14, GALNT15, GALNT12, GALNT13, GALNT10, GALNT11, HARS2, AFG3L2, TAFA1, RFC3, SLC51A,
NCAM1, TICAM1, REEP2, REEP6, ARL6IP5, ARL6IP4, MAPK8IP3, ANKRD1, PDGFA, PDGFB, PDGFD, FTMT, DGAT1, DGAT2, DSEL, GATAD2B, NDUFAF2, SAR1B, NIPSNAP1, CHAF1A, SYTL1, MTRR, TKT, DNAJB2, DNAJB4,
ECD, IPPK, CELSR1, TJAP1, RRAS2, AGBL5, PSMA2, PSMA4, PSMA8, SYNRG, MSH4, AGPAT5, AGPAT4, AGPAT2, AGPAT1, UBR2, CCNC, CCNO, JMY, CDC25B, CDC25A, ACAN, POT1, LYZL4, ZNF317,
TEX35, GSTP1, PIF1, SMG6, DLG4, GRWD1, TOMM6, TOMM7, LARP1B, TGM2, TGM4, EIF3A, RALA, DBF4B, DNAJB9, DNAJB8, DNAJB1, AMDHD2, RAB28, ASAH2B, POLR1F, NSG1, TBXAS1, MSANTD4, HOMEZ,
COL12A1, CASK, TTF2, CBR3, ANXA4, ANXA7, ANXA6, ANXA8, MEST, SSX1, PMS1, CDC20, LIN54, LIN52, MYNN, PPP1R12A, PPP1R12B, KCTD7, SLC38A10, PXN, NEDD4L, THY1, TARDBP, OPN1SW, MMP16,
MMP11, TCN2, ALG13, ALG14, BANF1, SAYSD1, DDX52, DDX50, DDX56, HSD17B10, FAAP100, OPN1LW, ACSM2A, ACSM2B, JMJD1C, SS18L1, UCHL1, UCHL3, PPP6R2, DEPP1, WNT5B, WNT5A, HNRNPUL2, TRMT10C, GET1,
UROS, SGIP1, POLG, PSMD9, POLK, POLI, POLH, ATP5F1EP2, EPS15, ZNF649, CREB5, ZNF641, ZNF394, ACAP2, IFT57, ARL4C, GALNT8, GALNT9, GALNT5, GALNT6, GALNT7, GALNT2, GALNT3, NLRP5, NLRP1,
WDR26, WDR27, KIF1B, KIF1C, CACNG8, CACNG3, NSFL1C, SLC25A25, POGLUT2, HPF1, SNX15, CTDSP2, SMTN, NEUROD2, BOD1L1, MAP4K2, PASD1, CT83, BRAP, SSPN, IQSEC1, APOA1, VPREB3, XPO5, XPO4,
MYRIP, QTRT2, TBL3, CCDC90B, TET1, TET3, PRDX4, PRDX1, PITX3, MMRN1, RDH16, CSTB, RDH10, TSSK1B, ZFR, CD34, CD36, SEC16A, SUCO, ACAD8, MAFB, IGFN1, MAFG, G6PC3, G6PC2,
GPRC5B, KMT5C, ZNF480, PRPF18, NRSN2, POLR1A, POLR1B, POLR1D, DYRK4, DHRS3, DHRS1, NOCT, HRG, CFAP68, ENG, FAM81B, VKORC1, SUGP1, COL25A1, CYP17A1, PFKFB3, MAP3K2, MAP3K7, PSRC1, PRSS23,
ST8SIA6, ST8SIA4, ST8SIA2, FARS2, NLRX1, SRPRB, WAC, C1orf174, SECISBP2, CCDC86, ACRBP, TOMM22, SDC1, SDC2, SDC3, SDC4, ERAP2, SGCE, IDH3G, DGKG, RTEL1, TXNDC16, IQCB1, STRBP, ENC1,
LHX1, VEGFC, VEGFB, LHX6, COL2A1, PLA2G15, ARID5A, EXOC2, EXOC3, ANK3, CENPE, RAMP3, RAMP2, SSH1, CENPQ, MIF4GD, TRIB1, TRIB3, CABIN1, ZNF766, ARSH, ARSK, ANKRD49, FNBP1L, SENP7,
RBM38, MDFI, RYR2, SH3GL2, UGGT2, FAM9B, SPAG6, SPAG1, TENM2, TENM1, TENM4, GAD1, GAD2, GPAT2, MANF, HIC1, RXRG, ABCA4, ABCA1, HAND1, ZNF263, RPH3A, FTSJ3, THEMIS, RAD52,
RNF32, INTS2, INTS1, INTS7, INTS6, INTS5, INTS4, INTS9, INTS8, MPP7, PALS1, MPP4, GORASP1, PPRC1, SUMF2, SUMF1, SURF1, SURF2, SURF6, UTP6, PLXNA1, MAP2K3, MAP2K7, MAP2K6, LDHC,
KDM5A, KDM5B, CIMIP2C, WIZ, HMX1, CPLANE2, CACYBP, LUZP6, SPR, UGCG, GRN, RETREG1, ZC3H15, TP53TG5, XPA, GPT2, CREB1, TMC6, TMC8, LARP4B, SYNDIG1, TUBG1, CLCN4, UTRN, MRPL22,
RNF130, RNF138, GID8, MYO1B, MYO16, MYO10, LPGAT1, LGTN, SLC39A13, SLC39A14, EIF1AD, CHD2, CHD9, SKIC2, CAPS, CAPG, MPG, MCPH1, ZFP36L2, RMI1, CIART, REPIN1, LMBRD1, TAS2R16, CFAP263,
PPP1R7, BRF2, RRP12, RRP15, ACAT2, ATOH1, BFSP1, MMP24, TCAIM, B3GNT4, B3GNT5, B3GNT6, B3GNT7, B3GNT3, B3GNT8, MRPS34, KRT76, KRT73, TBC1D4, PRKAA2, PRKAA1, ATG16L1, ATG16L2, DDX21, DDX28,
PARD6A, SPEN, TIMM8A, TIMM8B, NT5M, GNAZ, CRYGD, COQ9, COQ6, COQ2, HBB, MUC20, MUC21, RFX6, RECQL, HIPK3, LARP1, LARP7, COL15A1, ATMIN, LGR6, CDKN1C, CDKN1B, FERD3L, SLC35B1,
SLC35B3, S100A9, S100A8, S100A3, ANKRD11, BRI3BP, TUSC3, URB2, SEC24A, SEC24B, TRIM39-RPP21, LUM, TIMMDC1, STX8, IFI6, STX2, STX5, GNPTG, TMEM143, KIF2B, ENSA, KIF27, KIF22, SMURF1, SYCE3,
NECAP2, COPG1, GTPBP4, GTPBP2, TMEM89, PLK4, POLQ, SMO, MAGED1, ZBTB38, NEUROG3, ZBTB33, ZBTB32, TRIM41, RTN4R, F2, F9, PLP2, TTLL8, DBF4, NOA1, CCNE2, CCNE1, GCC1, PSME3IP1,
TRDN, SYNGR3, CRX, CRK, SGO2, TIMM9, NOC4L, PKN3, CSNK1E, GLIS2, GLIS3, GLIS1, DCP1B, SERPINF2, VPS26B, TSSK2, BPY2, MTA3, CUBN, DIMT1, RPS6KA3, RPS6KA6, MINPP1, GANAB, ACTL7A,
DZIP1L, PPP2R3B, NQO2, ZPBP2, LEFTY2, COX11, BET1, MTRES1, FOXB1, TJP2, RHPN2, TUB, TDRKH, PNRC1, GAPDH, PRLR, TMEM79, CTDP1, SMCR8, RDH11, TDRD9, WDR55, MBTPS2, MBTPS1, KIF20A,
RPL36, RPL34, RPL35, RPL30, ATF5, ATF3, GPI, SDF4, PTGER3, SNRNP25, GUCY2D, GUCY2F, SENP6, SENP5, SAMM50, F7, INS, SLC2A14, BSN, BSG, DNTTIP2, SARDH, EEF1E1, CYP1B1, IRS1,
ARSI, CA4, PMF1, CYP4F12, CYP4F11, POSTN, AVPR2, THRSP, GCKR, NAA16, UBE2Z, NRROS, ANKRD12, CRY2, F8A1, F8A3, KATNIP, HAUS7, HAUS2, MYD88, COL26A1, TOMM70, NXT1, UNC45A, EBNA1BP2,
D2HGDH, MTHFD1L, REL, TRIM72, SP7, SCAF4, RBM7, RBM6, RBM3, CAD, COA5, COA6, ARSD, ARSF, CEPT1, ARSJ, OGN, CYLD, SCN5A, MOAP1, ZNF234, MRE11, TGFB1, TGFB2, TGFB3,
MTERF2, VAMP4, TGFBI, C19orf33, VRK3, NR2C2, NR2C1, ALPK2, HSPH1, GIMAP8, MYOM2, TAL1, DNAJC1, YWHAZ, GOSR2, FLII, SELENOI, KDM6B, CC2D2A, PGAP1, PGAP2, WLS, TNFSF13, TNFSF12, SFXN4,
SFXN3, CCT5, STAG3, UBE2V2, C1GALT1C1, IMP3, IMP4, TFB1M, MORN3, KHSRP, TIMELESS, FANCD2, GRIA2, GRIA1, MED10, MED19, MLEC, SLC30A8, SLC30A4, SLC30A7, SLC30A1, SLC30A3, CHAC1, TUBB6, SH3BGRL2,
RPL13A, CLCC1, ESRRA, ESRRB, RPP38, RO60, RPP30, FDPS, TFPI2, BATF, CRLS1, RAB3A, STAU1, CEP152, HP1BP3, CEP20, MPPE1, COL8A2, COL8A1, CBLB, PNISR, CYP2U1, LIN37, NOL4, NOL6,
FAM156A, NUDT5, NUDT7, COL16A1, LARS1, OPN1MW2, APOA4, APOA2, SLC16A3, ARHGAP30, ARHGAP35, TTN, SLC15A4, PQBP1, ABCF2, PRKAB2, MBD3L1, NRBF2, RALGAPA1, GARIN2, GARIN3, GARIN4, GHRL, FYRD1, DCUN1D4,
ATP5MK, AIFM3, IL17RD, HBA1, MUC5B, UCP3, TES, RAP2C, CCN2, FAM3C, OSBPL9, OSBPL3, OSBPL6, OSBPL7, TUBB4B, MICOS10, SS18, LMO1, LMO2, LMO7, ATPAF2, LARS2, GJB1, GJB2, PSMC2,
PSMC3, IFT172, CDKN2D, EDEM3, EDEM1, SAP30L, PERM1, AGTPBP1, PID1, GLCE, GSTM2, GSTM3, COLGALT2, TPST2, MCM7, DUSP11, PKMYT1, PTGR3, CCDC62, CABS1, OSR2, PDZD2, SGPP1, C8orf44, UST,
PACS2, MRPL55, MRPL52, FDX1, PPP1R10, ATXN3, MICALL2, AZGP1, CRISP1, EBAG9, KPTN, NIBAN2, NCF1C, SPRY4, AMBRA1, SLIRP, CCNB3, CCNB2, GBF1, CASP6, CASP8, DOLPP1, AKT3, SRP14, NCF2,
NCF1, UNC13B, DEGS2, CNTNAP2, MAP7D3, HORMAD2, HORMAD1, GLYAT, IRAK2, IRAK3, IRAK1, IRAK4, CEP290, TESMIN, SERPINE1, SOX13, PDLIM7, ZDHHC1, ZDHHC2, ZDHHC4, ZDHHC6, ZDHHC9, ZDHHC8, HES5, HES6,
BKGD, KPNB1, HGS, HGF, HUWE1, WNT3A, RAB12, RAB1B, SLC35G2, COX20, SMUG1, FOXA3, SEC23A, SEC23B, GAK, UGP2, NDST1, NDST2, ZNF664, GFRA3, SLMAP, NBEA, GLUD2, UGT1A8, UGT1A9,
UGT1A4, UGT1A7, UGT1A3, MCEE, CD163, ADIPOQ, JRKL, MUC2, MUC6, SPATA31F1, ADRB2, ZEB2, CXXC5, HOMER2, THAP2, PGAM4, PGAM2, FABP1, PPP1R9B, SCMH1, BTD, PRELP, CROCC, KATNB1, SCGB3A2,
TXNDC8, TXNDC2, CD207, PPBP, NUP54, VEZT, CREBL2, PLIN5, PLIN2, PLIN3, SMAP2, THAP11, FLYWCH1, PTGES, TRIM35, MOCS2, ATP5MJ, ERG28, CD14, N4BP1, HEATR1, DEDD, FCGR1BP, FCGR1A, GNL3,
GNL1, PLAGL1, ADHFE1, SDR9C7, CLU, KNG1, INPPL1, ASF1B, ACTG1, GLYR1, PALB2, QARS, LDOC1, LCLAT1, NIPSNAP3A, SLC26A3, SLC26A6, ARFGAP2, BMF, PEMT, PPP3R1, SCG5, SCG3, BYSL, SQOR,
GIP, SCCPDH, GPR162, SERP1, COLEC12, UHMK1, QRICH1, USP21, RP1L1, C1orf56, ZNF506, FGD5, FGD4, FGD6, FGD1, FGD3, FGD2, ZBTB6, ZBTB4, CUL4B, EQTN, FMNL1, NR1H4, NR1H2, RNF216,
MED25, YARS1, NVL, ALDH7A1, LAX1, STAM2, ZCCHC7, ARID3A, NECAB1, RAE1, BTN3A3, FNBP4, YTHDC2, SEC23IP, WIPI2, PKDCC, RAP1GDS1, PDE6B, PDE6A, PDE6G, RBM12, RBM10, RBM17, ALB, RRN3,
P3H4, SCAND1, CYB5R2, CYB5R1, MLLT10, BCAR1, DEFB103B, DEFB103A, MALL, CD4, CD9, NUSAP1, MAS1L, NR1H3, COL20A1, RYR1, RYR3, GOLGA1, GOLGA7, PTMS, DNM2, SACM1L, TIMM22, SLC33A1, LDHD,
LDHA, PLEKHG5, AIP, RNF10, COL7A1, LAPTM5, STK40, COL4A6, COL4A5, COL4A4, COL4A3, COL4A2, COL4A1, HIBCH, HLF, EDA, LRGUK, ATP6V0E1, ATP6V0E2, GGCX, KHDRBS3, LHCGR, GJA1, EIF2B5, MYT1L,
ZMAT5, PSMA6, S100PBP, NDRG2, SRSF4, SRSF7, SRSF3, SRSF9, CISD1, CLNS1A, INTS13, MTRF1L, TSSK6, SRF, PLAUR, PIGF, PIGL, PIGM, PIGN, PIGO, PIGQ, PIGW, PIGX, COL19A1, HNF4G,
TALDO1, MLH3, CRYZ, WEE2, AKAP1, AKAP3, DNAJC8, DNAJC9, DNAJC3, SORT1, GOSR1, SPAG16, SPAG17, SRP9P1, ACR, GUCA1A, GUCA1C, GUCA1B, NSMCE1, ARHGDIG, ARHGDIB, TOP1MT, CES1, CES2, HBA2,
TBX22, FPR1, IMMP1L, CYP26C1, DPF3, DPF1, VPS45, BLMH, ST8SIA3, KLF10, GASK1B, ZRANB2, GRXCR1, HHEX, PITPNM2, CPED1, AAK1, ZDHHC15, ZDHHC14, ZDHHC11, ZDHHC13, ZDHHC12, PRKAG2, ZDHHC19, ZDHHC18,
NCAN, DDX46, LSM14A, NFIL3, HINT2, HINT3, OR2A4, COL10A1, EEF2, SNORA25, IZUMO4, ARFGAP3, ARFGAP1, GPR161, MTHFD1, ZNF436, ZNF431, RAB4B, ACOT2, RBBP9, RBBP8, RBM34, SECTM1, NARF, TENT2,
FOXD3, CAPN14, CAPN10, SLC35D2, COX7B, COX7C, THUMPD3, AFDN, NKX2-2, NKX2-5, CCIN, CDC6, TMEM98, GNAI2, RPS18, TINF2, DMP1, RC3H2, MAP1LC3C, DYNC2I2, TLE1, APCS, MBD6, REXO1, SLC25A16,
SLC25A14, TUBA3C, TUBA3E, TUBA3D, DEFB1, COX6B1, VEGFD, FIGN, IRF3, IRF9, IRF8, ZBTB11, ZBTB17, PYDC1, TELO2, ISOC2, WASL, GCAT, MAS1LP1, GAPDHS, AGL, AGK, PIK3CD, PIK3CG, COL11A2P1,
CSDE1, COL1A1, CTH, CD44, FAR2, PAK4, PAK1, NSDHL, KCNG1, ARGLU1, DRC4, GAS6, WASHC2A, GKAP1, CHPF2, FYB1, COL6A3, CUL1, CUL2, MRPL1, CD79B, CD79A, LDHAL6B, CATSPERD, TMA16,
NR1I2, TMEM231, SIN3B, TAB3, TAB2, TAB1, TMCO2, CXCL14, LRIT1, UACA, ZIC4, ZIC3, TMEM17, ZNF638, SIM2, MEX3D, MEX3B, UBLCP1, MTMR4, MTMR3, SACS, STXBP4, PRKCE, CCDC91, ZNF571,
ZNF572, RPL15, RPL17, RPL10, RPL13, RPL18, RPL19, SYK, FAM162A, ILK, RABEP2, SNRK, DTX2, F8A2, CENPB, CENPP, TLR4, TLR8, TLR9, ARID4A, UBXN4, UBXN7, UBXN1, TFEC, BLTP1,
SSBP1, COL23A1, FBXW11, BAZ2A, MYH10, PGD, IVNS1ABP, IFRD2, EID2, GHRHR, ZNF24, ZNF22, RANBP3, TSPO, MC1R, APOBEC1, SLC9A1, SLC9A8, PLCB3, MSMO1, A2M, TMEM38A, TMEM38B, BDP1, FAS,
PCBP2, LZTS1, PAK1IP1, TLCD3B, RARS2, HEBP2, L2HGDH, C19orf47, TIMM13, WDPCP, BPHL, GNPDA2, IRAG1, LRRCC1, TUBB2A, TUBB2B, PIWIL4, SPDYC, CRACR2A, PSME4, PSME2, PSME3, PSME1, GRHPR, NARS2,
NUP58, EXOC3L1, NOP16, CDS1, CDS2, CDKN2C, CDKN2A, CRIPAK, THG1L, TATDN2, CACNG2, ATP2B3, CACNG4, NUB1, ID2, RRBP1, BAK1, TSPO2, FIZ1, PPOX, NLK, DISP3, BBX, METAP1D, ELOA,
ELOB, ELOC, ST3GAL2, ST3GAL6, RBM48, PPM1G, PPM1D, PPM1M, PPM1L, PPM1K, GINS2, GINS3, GINS4, PLD4, CYP2S1, SH3D19, AP3B2, CD320, VCX3A, SRP9, PTN, ABHD10, PTS, ARPC2, LAP3,
PGRMC1, CMAS, IGF1R, POLR1G, BCDIN3D, FMR1NB, TRIP11, TRIP13, ARMC12, FRK, MSH3, MGLL, MYOCD, MUC3A, COPA, COPE, PM20D2, TOE1, RAI14, PNPLA3, PNPLA2, PHTF2, PALLD, DAD1, FOXK2,
FOXK1, TMEM117, SLC35A3, RBPMS, TOX4, TNPO2, TNPO3, SPA17, FDX2, HCFC2, ROPN1, ZNF687, POP7, SOAT1, SRGAP3, SRGAP2, SMCP, LTV1, CCDC40, CDKL5, FBXO25, IQGAP1, PCCB, PCCA, CARMIL1,
SIVA1, ZBTB22, ZBTB20, KIFAP3, SYT13, SYT11, DDX31, MVB12B, MVB12A, COL13A1, GPSM2, GPX1, OSTC, MRAP2, MRPS35, MRPS31, RPS27A, DPCD, LAMA5, F5, F8, HS2ST1, NKAP, REP15, TAMM41,
MAGI1, BST2, KDM4C, KDM4B, SMTNL1, SERPING1, LY6K, TYW1, SPATA24, L3MBTL2, SERAC1, THBS4, THBS1, MYL10, BUD31, GOLM1, RANGRF, HSPA2, HSPA4, PPP2R2A, PPP2R2B, GC, TMEM190, TAFAZZIN, BDKRB1,
BDKRB2, RDH5, RPN2, CYP4F8, CYP4F3, ZNF606, GCG, GCK, PROZ, PROC, NUTF2, CYLC2, CYP51A1, ASRGL1, IARS2, USP48, GGTA1P, TPRG1L, VDAC2, VDAC1, RPS8, RPL27, RPL21, RPL22, ATG7,
UGT1A10, ACSL6, TRIM39, PROX1, ATCAY, EMG1, ZMYM4, ANO2, COL3A1, GTF2I, CHUK, RGMA, APOBEC3D, APOBEC3F, DHFR, LPIN2, LPIN3, LPIN1, BATF3, ATRIP, FOXN4, NSMCE4A, CNIH4, ADD1, FMOD,
CASZ1, TSEN2, STX10, STX12, STX18, DPP8, ESCO2, GOT1, IKBIP, BCAN, DUSP9, DUSP7, DUSP6, RBL1, HEY2, HEY1, MTF1, TMLHE, SEMA4C, SEMA4F, SP110, PDS5A, PDS5B, KCNQ1, SPI1,
CARF, SPCS2, SPCS3, ACER1, BNC1, BNC2, MGAT4A, MGAT4C, MGAT4B, RAD17, TNNC1, LDB1, LIN9, PLEKHA3, SEC62, HRNR, MYH6, MYH7, SATB2, PHF10, UBN2, PITHD1, COL24A1, SUGT1, RIPK4,
ZIC2, DIP2B, STUB1, CAPN2, CDV3, TKFC, PHIP, ZCRB1, BCL11A, C1GALT1, DPY19L2, FKBP4, FKBP6, FKBP2, FKBP9, C9orf78, LAT, AK7, SNU13, GPX8, RCAN1, OPRM1, TUBGCP5, MCFD2, ST6GALNAC4,
ST6GALNAC2, AVPR1B, AVPR1A, ROPN1L, YIPF1, YIPF2, YIPF4, YIPF6, SDR39U1, SPTAN1, MRTFB, SAPCD2, MDC1, RAG1, PI4KA, NHLH2, SND1, RPL10A, RPL10L, USP5, BGN, NIN, MYO5B, MYO5A, OTOF,
PTH1R, DARS2, APH1B, HTATSF1, PLG, PDE4C, MT3, ALDOA, CPS1, BET1L, BTBD7, BTBD3, VCAN, GNGT1, CHST8, BCL2A1, POU5F1B, ZNF117, ZNF114, ZNF112, SEZ6L, OGFR, ERGIC3, PTPN18, DMRTB1,
TRAPPC6A, TRAPPC6B, CAMKK2, CAMKK1, CHMP3, CHMP5, GALNTL5, GALNTL6, TDH, GCNT7, GCNT2P1, SEC61A2, DDIT4, GOLGA8H, GOLGA8A, GOLGA8B, BHLHA15, BEX4, BEX2, NICN1, ZNF835, ZNF837, ZNF836, TSPY1, CHMP4C,
ZNF304, ZNF302, IFT81, SYT5, SYT6, DRC7, SORBS3, EOMES, ZSCAN5C, FKBP15, UBE2J1, FKBP10, FKBP11, GHITM, FKBP1B, ACSS3, RNF170, ZBTB7A, UTY, C14orf119, ZNF605, LMX1A, GBX2, GBX1, U2AF1L4,
SHANK3, SHANK2, TC2N, SETBP1, SPIN2B, RSPH9, SAMD4B, NLGN3, ARHGAP44, OTP, ADCY6, MEIS3, MEIS2, MEIS1, KLHDC2, ASXL3, DONSON, SPATA16, SPATA19, ZNF213, CITED4, RIPK3, ZNF419, ZNF418, ZNF417,
ZNF416, ZNF414, ZNF410, GDI1, IFT70A, IFT70B, RBPJL, PDX1, SLA, ZNF658, ZNF653, ZNF652, ZNF384, ZNF383, IFT46, WDR18, ZFP42, NKX6-3, KCTD13, CRCP, SLC25A35, SLC25A34, SLC25A37, SLC25A36, SLC25A30,
SLC25A33, SLC25A39, SLC25A38, CHMP6, POMT2, LGALS14, SSBP4, SMU1, IRAK1BP1, GSC2, ATXN3L, MYO19, LEUTX, HMGB3, EEF1A2, MND1, ZFHX4, PFN3, TRIM3, USP17L3, DPH1, DCK, PRAC1, CSDC2, RGS3,
MRPS7, MRPS2, FAT2, AKR7A2, PLCD4, HSD11B2, LHX2, LHX4, LHX5, LHX9, NCOA7, ZNF497, ERG, ZNF493, ZNF490, NSMCE3, SNHG29, HIGD2A, MESD, NOBOX, DAW1, HNRNPAB, MINDY3, MTX1, WWP1,
INCA1, ZNF826P, WASHC5, ZIM3, SCD5, POGK, GCNA, NFKBIB, NFKBID, NFKBIZ, DLX5, DLX6, DLX1, DLX2, DLX3, PYGO1, PYGO2, CYP4X1, CHCHD7, CHCHD5, ZNF519, ZNF512, ZNF510, ZNF511, ZNF516,
ZNF514, TSPYL1, FOXP4, NRP1, DYNLT1, KIFC1, DMRT2, DMRT3, ROCK1, PLD3, ST20, ZNF75D, ACSBG1, KBTBD8, RBM24, RBM23, EPHA8, ZGLP1, ZC3H12A, TXNL1, TAPBPL, TSPY3, GFM2, FGR, MAP3K20,
RNASEH2A, RNASEH2C, NEIL2, CLYBL, MESP1, MESP2, RAD54B, DNLZ, ZNF273, ZNF277, ZNF276, ZNF275, HERC5, HERC4, PEX5L, LRP5, CALR3, MAP6, PTPN20, DMRTA2, DMRTA1, ANKMY2, MYCBP2, LRRC10, SVOP,
GATD3, AFG2A, NTMT2, TRAPPC9, TRAPPC8, TRAPPC1, TRAPPC3, TRAPPC2, TRAPPC5, MAIP1, ILDR2, CDCA4, DIPK1C, DIPK1B, ZNF841, ZNF844, ZNF846, ZNF592, ZNF596, ZNF595, ZNF599, SSB, ZNF337, ZNF334, ZNF333,
ZNF331, TSEN54, ZNF33B, ZFP90, ZFP91, EGR3, EGR4, UNCX, MRPL14, MRPL16, RNF122, SIAH3, NSA2, DDX12P, P2RX1, P2RX3, P2RX2, P2RX5, P2RX6, ZCCHC12, FBH1, UBE2J2, MTUS1, CENPBD1P, ZNF83,
ZNF81, ZNF80, ZNF84, NFATC4, NANOGP1, CDK20, NRIP2, OCIAD2, OCIAD1, SH3GLB1, HELT, HELZ, AEBP1, ISL2, ZNF141, ZNF140, ZNF142, HCFC1R1, TCEANC2, CARS2, LYL1, ALMS1, MBTD1, ZNF426, ZNF420,
ZNF429, MCCD1, TMEM130, COQ5, URAD, AUP1, RABAC1, C2CD4A, SERP2, ST6GAL2, GDF5-AS1, VARS2, DRD1, TTC9B, HESX1, ZFP14, SEL1L, USF3, FIBIN, BCLAF3, SNX30, SNX32, IRGM, TRIM55, CYS1,
MAB21L1, MAB21L2, HSD17B6, PEBP4, UTP14A, MAMLD1, CNOT4, ZFHX2, CLASRP, DNAJC15, ZNF875, KLHDC10, ZNF271P, RPP25L, MBP, BCL2L2, PRAF2, TDP1, NPHS2, GON4L, TMED6, TMED4, CYP4F22, EPS15L1, ATAD5,
ATAD2, MTIF3, YRDC, EWSR1, SERINC5, SERINC1, CAMTA1, SDF2L1, TRADD, TMEM208, ELAPOR1, OAZ2, KDM4E, KDM4D, NKX1-1, SPO11, PAXBP1, ZNF628, ZNF629, ZNF624, ZNF625, ZNF626, ZNF627, ZNF620, ZNF621,
ZNF623, UGT2B17, UGT2B10, UGT2B11, PRM3, SWSAP1, SEBOX, SLC4A1AP, ZSCAN18, ZSCAN12, ZSCAN16, WDR43, JSRP1, EMX2, KLF7, KLF3, KLF2, KLF8, SFSWAP, ZNF544, ZNF547, ADNP2, ZNF543, ZNF549, ZNF548,
JAKMIP3, JAKMIP2, ZBTB8A, ZBTB8B, TIGD1, RCOR2, TIGD3, TIGD2, TIGD5, TIGD4, TIGD7, UGT2B15, AMOTL2, DNAJC14, SCML1, SCML4, EME2, SALL3, SALL2, ZMIZ1, ELOF1, DGCR6, ZNF783, ZNF782, ZNF781,
ZNF787, ZNF785, ZNF784, ZNF788P, HOGA1, DCLK3, NOX4, UBE3B, UBE3C, UBE3A, GLOD4, NAA20, NANOGNB, DXO, MYPOP, OTUD7A, QSOX2, DYNC2LI1, AP3M2, DPRX, CEP250, NUTM1, ETNPPL, RESP18, ZNF248,
DQX1, TNF, EFCAB6, LETM2, C2orf15, PLBD2, PLBD1, RAD54L2, TRAPPC11, TRAPPC10, CMC1, AMIGO2, ZNF546, ZNF541, PRDM4, ZFAND2B, ZFAND2A, ACSF2, RBFOX3, NXNL1, ANKRD6, DNAH14, DNAH10, DNAH12, TTLL11,
BCL6B, ZNF709, ZNF708, ZNF701, ZNF700, ZNF707, DENND4A, GHDC, TCEA3, BFAR, RBMXL2, CNPY2, SYPL1, SYPL2, RFX8, RFX4, RFX7, RFX2, IBA57, ADNP, ZNF56P, ZNF57, TARS2, ZNF7, ZNF2,
ZNF8, BRD2, BRD3, CH25H, ZSCAN9, ZSCAN1, ZSCAN2, DNAJB14, RSBN1, ARHGAP22, HHAT, RBFA, RSAD1, PLSCR2, PLSCR3, AKR1B10, PKD1, ZNF132, ZNF133, ZNF136, KCNK2, DAZL, DAZ3, DAZ2, DAZ1,
DAZ4, NEUROG1, TMEM132A, ALPK3, GLYATL2, CCDC154, KASH5, SPZ1, FCF1, GAL3ST3, GAL3ST2, GAL3ST4, EBF4, EBF3, EBF2, EBF1, TMEM109, NACAD, TMCC1, ZNF813, ZNF812P, TFAP2E, TFAP2D, CHMP2A, ZNF362,
H2AJ, FOXP2, VAX2, VAX1, DUSP22, EIF5A2, CCDC59, FBXO38, SLC25A53, SLC25A52, SLC25A51, MORC4, REV3L, TRIP6, NEK4, NEK9, NSD1, EID2B, LAGE3, LETMD1, HS3ST4, NFATC2IP, BLID, P2RX7, DMAC2L,
FEZF1, FEZF2, DOC2A, ZFP69B, TM9SF1, PLA2G4F, PLA2G4E, RASGEF1B, TRDMT1, SMYD1, SMYD3, CLK4, ONECUT3, MTO1, SPATA33, CIDEA, HSF2, HSF5, ZNF479, GOLT1A, LMF2, ZMYND15, ZKSCAN2, ZKSCAN4, ZKSCAN7,
ZKSCAN8, PDCD2, HDLBP, ARFGEF3, MACO1, ZNF677, ZNF676, ZNF674, ZNF672, ZNF671, ZNF670, SNN, ZNF679, ZNF678, IFIH1, DHRS7B, ZFP69, ZFP64, PIP4K2A, ZFP62, PIP4K2B, CALML6, ANKRD13B, RUFY2, ACSM5,
ACSM4, ACSM6, HEMGN, ATXN1L, ZNF385C, ZNF385A, NAP1L1, NAP1L3, NAP1L5, BATF2, FAM120B, FZD8, SHOX, ZNF654, DBX2, DBX1, ZNF382, ZNF823, ANKRD37, PRAME, SLC27A3, MMD, PIP4P2, PIP4P1, ZXDB,
ZXDC, ZXDA, EXOSC6, EXOSC7, PSMB11, SPECC1, LIMS2, SUN5, PRRX2, ERP27, NSG2, FAM53A, ZNF215, ZNF214, ZNF211, ZNF212, IPO8, IPO9, MGAT5B, FADS3, PAPPA, PIK3C2B, USP17L1, USP17L7, USP17L5,
USP17L4, USP17L8, FITM1, PELO, CERCAM, NAE1, PUS1, PUS3, TRAPPC2L, NGDN, USP39, CYP4Z1, CTNND2, ZNF534, ZNF536, ZNF530, ZNF532, MOXD1, NPAS1, AP4E1, PURG, ZBTB3, SEZ6L2, HECW2, FGF14,
TMX4, TMX3, ZNF732, ZNF730, ZNF736, ZNF737, ZNF738, URGCP, XYLT2, ITPKC, UTP25, MXD4, MXD3, KLKP1, ZNF69, NCAPH, GALNT16, GALNT18, PPL, PRXL2B, PIK3R5, TOMM40L, SNTN, REEP3, FEV,
UBOX5, TRAM1L1, KCNH1, ZNF296, ZNF292, SZT2, SAR1A, DMRTC2, PARP15, MYCL, PARPBP, NDFIP1, MFN1, MAGEA10, ARGFX, PTPN5, BTF3, SLC7A6OS, FOXO6, CCNK, INVS, MEGF8, ZNF821, ZNF827, ZNF311,
ZNF318, ZNF319, SPMIP9, ELOA3BP, ST18, HSFY1, HSFY2, SAP25, AHSA1, EIF3K, MKKS, NOL10, NOL12, ISX, CHCHD2P9, DIDO1, PADI6, ZNF818P, CPTP, GRIP1, STAG3L3, STAG3L2, STAG3L1, ESF1, BRAF,
IFT54, ALG11, SHISA3, DDX59, DDX51, ZNF165, FOXB2, RP9, CDYL2, MEIOB, ZNF404, ZNF407, ZNF408, SIAE, NPEPPS, FOXG1, DCAF13, DCAF17, TCF15, SCNM1, TCF19, POLM, EI24, LMCD1, ZNF648,
ZNF646, GTPBP10, ZNF391, DDAH2, CRELD2, ARL4D, NLRP6, CNOT9, ASCL4, IGF2BP1, ZFP37, ZFP30, SLC49A4, ZNF774, RANBP10, SELENBP1, ZNF542P, SLC25A23, SLC25A28, SLC25A29, POGLUT3, CTDSPL, NEUROD6, SGK2, NEUROD4,
ZNF619, MICU3, TFCP2L1, TFCP2, MMADHC, MSRB1, NXN, OTX1, OTX2, IRX5, IRX4, IRX6, IRX1, IRX3, IRX2, IQSEC2, PRDX6, R3HDM4, R3HDM2, EYA4, ZNF891, CHTF8, RCN3, RHOV, RHOU,
ZNF488, ZNF483, ZNF484, ZNF485, ZNF487
